Organism: Homo sapiens
Source: Gene Ontology annotations
Aspect: biological process
Evidence codes: IEA electronic annotation; ISS sequence or structural similarity

Genes annotated directly (1):
- KIT (KIT proto-oncogene, receptor tyrosine kinase): involved in, ISS; IEA

GO term: melanocyte adhesion
The attachment of a melanocyte to another cell via adhesion molecules.
Identifier: GO:0097326
Parent terms: is a epithelial cell-cell adhesion
